GO term: HULC complex
Species: Sus scrofa
Database: Gene Ontology annotations
Description: A ubiquitin ligase complex that contains two RING finger proteins, which have ubiquitin ligase activity, in addition to a protein with ubiquitin-conjugating enzyme activity; catalyzes the ubiquitination of histone H2B at lysine 119 (or the equivalent residue). In Schizosaccharomyces the subunits are Rhp6, Shf1, Brl2/Rfp1 and Brl1/Rfp2.
Identifier: GO:0033503
Parent terms: is a ubiquitin ligase complex; is a ubiquitin conjugating enzyme complex; part of chromatin
Aspect: cellular component
Evidence codes: IBA biological aspect of ancestor; IEA electronic annotation

Genes annotated directly (3):
- RNF40 (ring finger protein 40): part of, IBA; IEA
- UBE2A (ubiquitin conjugating enzyme E2 A): part of, IBA; IEA
- RNF20 (ring finger protein 20): part of, IBA; IEA
